microRNA set: regulation of pentose-phosphate shunt (GO:0043456)
Species: Homo sapiens
Database: miEAA, GO Annotations indirect mature

microRNAs (130):
- hsa-miR-6134
- hsa-miR-627-3p
- hsa-miR-6873-5p
- hsa-miR-6851-5p
- hsa-miR-4722-3p
- hsa-miR-4504
- hsa-miR-6747-3p
- hsa-miR-3191-3p
- hsa-miR-6783-3p
- hsa-miR-3689c
- hsa-miR-7847-3p
- hsa-miR-6742-3p
- hsa-miR-484
- hsa-miR-4728-5p
- hsa-miR-193b-3p
- hsa-miR-4668-3p
- hsa-miR-4740-3p
- hsa-miR-211-5p
- hsa-miR-8089
- hsa-miR-3944-5p
- hsa-miR-4739
- hsa-miR-4714-3p
- hsa-miR-302f
- hsa-miR-4667-5p
- hsa-miR-30b-3p
- hsa-miR-3184-5p
- hsa-miR-605-5p
- hsa-miR-6733-3p
- hsa-miR-1976
- hsa-miR-6832-3p
- hsa-miR-455-3p
- hsa-miR-7106-5p
- hsa-miR-766-3p
- hsa-miR-629-3p
- hsa-miR-4700-5p
- hsa-miR-1247-3p
- hsa-miR-3925-3p
- hsa-miR-1233-5p
- hsa-miR-483-5p
- hsa-miR-3689b-3p
- hsa-miR-8063
- hsa-miR-1304-3p
- hsa-miR-143-5p
- hsa-miR-5197-5p
- hsa-miR-377-5p
- hsa-miR-17-5p
- hsa-miR-6500-3p
- hsa-miR-6499-3p
- hsa-miR-6866-3p
- hsa-miR-4268
- hsa-miR-1273h-5p
- hsa-miR-4698
- hsa-miR-3689d
- hsa-miR-3926
- hsa-miR-144-3p
- hsa-miR-4448
- hsa-miR-6801-5p
- hsa-miR-6852-5p
- hsa-miR-4645-3p
- hsa-miR-6727-3p
- hsa-miR-2467-3p
- hsa-miR-6883-5p
- hsa-miR-6754-5p
- hsa-miR-1285-5p
- hsa-miR-589-5p
- hsa-miR-149-3p
- hsa-miR-3689a-3p
- hsa-miR-657
- hsa-miR-92b-3p
- hsa-miR-34a-5p
- hsa-miR-6804-5p
- hsa-miR-193a-3p
- hsa-miR-219b-3p
- hsa-miR-6743-5p
- hsa-miR-423-5p
- hsa-miR-1306-5p
- hsa-miR-3144-5p
- hsa-miR-6779-5p
- hsa-miR-6086
- hsa-miR-181d-5p
- hsa-miR-122-3p
- hsa-miR-4697-3p
- hsa-miR-6780a-5p
- hsa-miR-548s
- hsa-miR-6721-5p
- hsa-miR-486-3p
- hsa-miR-615-3p
- hsa-miR-6799-5p
- hsa-miR-188-5p
- hsa-miR-96-5p
- hsa-miR-939-3p
- hsa-miR-4763-3p
- hsa-miR-1207-5p
- hsa-miR-93-5p
- hsa-miR-331-3p
- hsa-miR-4279
- hsa-miR-519e-5p
- hsa-miR-196a-5p
- hsa-miR-4756-5p
- hsa-miR-3665
- hsa-miR-6880-5p
- hsa-miR-324-5p
- hsa-miR-4652-5p
- hsa-miR-1343-3p
- hsa-miR-7845-5p
- hsa-miR-1321
- hsa-miR-6870-3p
- hsa-miR-3907
- hsa-miR-6810-5p
- hsa-miR-26b-5p
- hsa-miR-6516-5p
- hsa-miR-7112-5p
- hsa-miR-3190-5p
- hsa-miR-3614-5p
- hsa-miR-4688
- hsa-miR-3126-5p
- hsa-miR-4302
- hsa-miR-204-5p
- hsa-miR-515-5p
- hsa-miR-4270
- hsa-miR-6778-5p
- hsa-miR-6875-5p
- hsa-miR-6807-5p
- hsa-miR-498-5p
- hsa-miR-186-5p
- hsa-miR-542-3p
- hsa-miR-4642
- hsa-miR-6785-5p
- hsa-miR-6772-3p
- hsa-miR-4441
